Organism: Homo sapiens
Source: DIANA-TarBase v9

Targets supported by AGO-IP (129):
CHN1, NLRP2, CRY1, BBIP1, CD2AP, ZNF273, ZNF254, NKIRAS1, ZNF141, PDGFD, TOM1L1, RPS6KA5, LYSMD4, CCL7, MSMO1, RPUSD3, ZNF442, DICER1, PIK3R3, LMX1B, RIPK2, IRF9, TMEM154, XRN1, ATG10,
PFN2, SLC5A5, HCCS, ZNF93, GLMP, S100A11, ZNF708, RPA2, ZNF347, STRADB, CPEB2, LRIG3, FKBP1A, UBR3, C10orf90, B2M, RPL27A, RTL5, CBX5, NMU, G2E3, NEDD9, SLC35F5, ZNF780A, ZFP1,
MICB, PTGR3, RBM18, CHD9, ITPR2, VPS33A, YAP1, ATP6V0E1, ZNF138, DIS3, SPATA2, RHEBL1, ABHD10, SNX4, EYA3, ZNF563, PYGO1, PPIL1, C2orf42, ZNF675, SLC10A7, TRIB1, HMGA2, RAB28, GLOD4,
NLN, PDLIM1, IFI27L1, SERPINB5, ERCC8, KRTAP1-1, MAPK8, TOMM7, MRPL20, NUP62CL, CHCHD1, NT5E, PCTP, SACS, ZNF14, VTI1A, ZNF728, VPS53, SDHD, MRPL51, PNPO, IFT70A, SHFL, SPCS2, IGF2,
ARMC8, PLAGL1, FUCA1, HSPA14, BAMBI, SKP2, FABP5, RBPMS, ZNF99, ANAPC1, TRAPPC1, TRPM7, NEDD1, TMED9, SDC4, ACSM3, PTCD3, DYNLT1, WIPI1, SOCS1, DCBLD1, PRKAG2, STXBP2, DHX40, SMAGP,
ZNF92, SEC62, ZNF253, TARBP2

Targets supported by AGO-IP, Luciferase Reporter Assay (2):
- HAS2 (hyaluronan synthase 2)
- FAM135A (family with sequence similarity 135 member A)

microRNA: hsa-miR-202-5p
